Gene list: Viral hepatitis
Species: Homo sapiens
Database: Enrichr library DisGeNET
Set type: genes associated with a disease
Resource: https://www.disgenet.org

Genes (62):
LPAL2, AVP, FGL2, HLA-DPB1, REN, LEP, CIITA, PNPLA3, MLH1, ADH1C, REXO1L1P, ADH1B, RFXANK, GDF15, EXT1, HLA-A, SP1, IFNAR2, BCL2, CCL3L1, TNF, RFX5, TNFRSF11B, TPMT, IFNA1,
MIR122, PTH, MGMT, VDR, XPR1, IL17D, AGT, IFNA13, CXCL10, GAPDH, ABCB6, TGFB1, IFNA2, DLAT, KIF1B, GPT, ALDH2, TP53, MICA, MARCHF1, RFXAP, IFNL3, LTA, IFIH1, NFE2L2,
CASP3, XRCC1, APOA2, ABCB1, CDKN1A, F10, SLC12A9, APOE, MIR505, IL22, PRF1, IFNG
